GO term: indolepyruvate decarboxylase activity
Species: Arabidopsis thaliana
Database: Gene Ontology annotations
Description: Catalysis of the reaction: indolepyruvate = CO2 + indole acetaldehyde.
Identifier: GO:0047434
Parent terms: is a carboxy-lyase activity
Aspect: molecular function
Evidence codes: IDA direct assay

Genes annotated directly (1):
- YUC4 (Flavin-binding monooxygenase family protein): enables, IDA PMID:22233288
